FAF1 (Saccharomyces cerevisiae): relations recorded in curated interaction databases

FAF1 interacts with BMS1 (IntAct/BioGRID) [PMID 16762320]; CCR4 (BioGRID) [PMID 29158339]; EMG1 (IntAct/BioGRID) [PMID 16762320]; FCF1 (IntAct/BioGRID) [PMID 16762320]; IMP3 (IntAct/BioGRID) [PMID 16762320]; IMP4 (IntAct/BioGRID) [PMID 16762320]; KRR1 (IntAct/BioGRID) [PMID 15178413, 16762320, 24990943]; NOC4 (IntAct/BioGRID) [PMID 16762320, 29361028]; NOP14 (IntAct/BioGRID) [PMID 16762320]; NOP58 (BioGRID) [PMID 21558325]; PNO1 (IntAct/BioGRID) [PMID 16762320]; PWP2 (IntAct/BioGRID) [PMID 16762320]; RCL1 (IntAct/BioGRID) [PMID 16762320]; RPS13 (IntAct/BioGRID) [PMID 16762320]; RPS5 (IntAct/BioGRID) [PMID 16762320]; RRP9 (IntAct/BioGRID) [PMID 16762320]; UTP11 (IntAct/BioGRID) [PMID 16762320]; UTP15 (IntAct/BioGRID) [PMID 16762320]; UTP18 (IntAct/BioGRID) [PMID 16762320]; UTP20 (IntAct/BioGRID) [PMID 16762320]; UTP4 (IntAct/BioGRID) [PMID 16762320].